glomerulopathy
Homo sapiens, Harmonizome dataset GeneRIF Biological Term Annotations

Inflammatory or noninflammatory diseases affecting the glomeruli of the nephron. (Human Phenotype Ontology, HP_0100820)

Set type: biological term
Association: gene-biological term associations from literature-supported statements describing functions of genes
Measurement: association by literature curation

Genes (21):
- CFHR3 (complement factor H related 3)
- FABP3 (fatty acid binding protein 3)
- CFH (complement factor H)
- HPX (hemopexin)
- HLA-DRB1 (major histocompatibility complex, class II, DR beta 1)
- APOE (apolipoprotein E)
- PLA2R1 (phospholipase A2 receptor 1)
- CFHR1 (complement factor H related 1)
- ANGPTL2 (angiopoietin like 2)
- INF2 (inverted formin 2)
- ANXA1 (annexin A1)
- C4B (complement C4B (Chido/Rodgers blood group))
- APOL1 (apolipoprotein L1)
- C3 (complement C3)
- FN1 (fibronectin 1)
- DDN (dendrin)
- MET (MET proto-oncogene, receptor tyrosine kinase)
- TCF7L2 (transcription factor 7 like 2)
- TBX21 (T-box transcription factor 21)
- CFHR5 (complement factor H related 5)
- ACTN4 (actinin alpha 4)
